Nfkb1 (nuclear factor kappa B subunit 1)
Rattus norvegicus, TransmiR v3, literature

Activated microRNAs (1):
- rno-mir-21: PMID 26621219

Repressed microRNAs (2):
- rno-mir-195: PMID 26118667
- rno-mir-26a: PMID 23254997
